embryonic epithelial tube formation
Homo sapiens, miEAA, miRPathDB GO Biological process mature

microRNAs (20):
hsa-miR-138-5p, hsa-miR-140-5p, hsa-miR-146a-5p, hsa-miR-153-3p, hsa-miR-199a-5p, hsa-miR-203a-3p, hsa-miR-21-5p, hsa-miR-210-3p, hsa-miR-212-3p, hsa-miR-22-3p, hsa-miR-221-3p, hsa-miR-31-5p, hsa-miR-3618, hsa-miR-422a, hsa-miR-451a, hsa-miR-6740-5p, hsa-miR-6774-3p, hsa-miR-6814-3p, hsa-miR-6872-5p, hsa-miR-744-5p
